Drug-induced Neutropenia
Homo sapiens, Rat Genome Database disease ontology annotations

A significant reduction in NEUTROPHIL count associated with CHEMOTHERAPY or other drug treatment.

Identifier: DOID:9004486
Parent terms: is a neutropenia; is a Drug-Induced Agranulocytosis
Child terms with annotated genes: Chemotherapy-Induced Febrile Neutropenia (8)
Evidence codes: IAGP association of genotype and phenotype; IDA direct assay; IEP expression pattern

Genes annotated directly (20):
- ABCB1 (ATP binding cassette subfamily B member 1): susceptibility, IAGP PMID:17534875; IAGP PMID:22271208; IAGP PMID:25007187
- ABCC2 (ATP binding cassette subfamily C member 2): susceptibility, IAGP PMID:18294295
- CSF3 (colony stimulating factor 3): treatment, IDA PMID:17660602; IDA PMID:2461131
- CYP2C8 (cytochrome P450 family 2 subfamily C member 8): susceptibility, IAGP PMID:21702053
- CYP3A5 (cytochrome P450 family 3 subfamily A member 5): susceptibility, IAGP PMID:19332043; IAGP PMID:21702053
- DPYD (dihydropyrimidine dehydrogenase): treatment, IAGP PMID:11156223; IAGP PMID:12209976; IAGP PMID:19473056; 1 more
- ERCC1 (ERCC excision repair 1, endonuclease non-catalytic subunit): treatment, IAGP PMID:23543295
- ERCC2 (ERCC excision repair 2, TFIIH core complex helicase subunit): treatment, IAGP PMID:21047201
- ERCC6 (ERCC excision repair 6, chromatin remodeling factor): treatment, IAGP PMID:28924235
- FCGR3A (Fc gamma receptor IIIa): IAGP PMID:19933905; IAGP PMID:20730791; IAGP PMID:21883784
- GSTP1 (glutathione S-transferase pi 1): susceptibility, IAGP PMID:23812950
- GSTT1 (glutathione S-transferase theta 1): susceptibility, IAGP PMID:23812950
- HLA-DQB1 (major histocompatibility complex, class II, DQ beta 1): IAGP PMID:27400856
- IL1A (interleukin 1 alpha): treatment, IEP PMID:7666093
- MDM2 (MDM2 proto-oncogene): susceptibility, IAGP PMID:24732641
- POLD1 (DNA polymerase delta 1, catalytic subunit): treatment, IAGP PMID:28924235
- SLCO1B3 (solute carrier organic anion transporter family member 1B3): susceptibility, IAGP PMID:18294295
- SOD2 (superoxide dismutase 2): susceptibility, IAGP PMID:20309628
- TP53 (tumor protein p53): susceptibility, IAGP PMID:24732641
- UGT1A1 (UDP glucuronosyltransferase family 1 member A1): susceptibility, IAGP PMID:15007088; IAGP PMID:20177420; IAGP PMID:23783485; 1 more | treatment, IAGP PMID:16636344

Shown not to apply (3):
- ABCC2 : no association, IAGP PMID:23188068
- DPYD : no association, IAGP PMID:19473056
- SLCO1B3 : no association, IAGP PMID:23188068

Further genes annotated to more specific terms (3):
- ITPA (inosine triphosphatase)
- MBL2 (mannose binding lectin 2)
- ACE (angiotensin I converting enzyme)
